# GOBP_CELLULAR_RESPONSE_TO_OXIDATIVE_STRESS

Organism: Homo sapiens
Source: MSigDB 2026.2.Hs, GO biological process

cellular response to oxidative stress

Members (239):
ABCC1 ABCD1 ABL1 ABL2 ADCYAP1R1 ADPRS AGAP3 AIF1 AIFM1 AIFM2 AKT1 ALB ALDH3B1 ALOX5 AMBP ANKZF1 APOA4 AQP1 ARNT ATF2 ATF4 ATM ATOX1 ATP13A2 ATP7A
BECN1 BMAL1 BMP7 BNIP3 BRF2 BTK CA3 CAMKK2 CAT CBX8 CCS CD36 CDK1 CFL1 CHCHD2 CIAPIN1 CRYGD CUL1 CUL3 CYGB CYP1B1 DAPK1 DDR2 DHFR DHFRP1
DHRS2 ECT2 EDN1 EDNRA EIF2S1 ENDOG ERCC6L2 ERMP1 ERN1 ETV5 FABP1 FADS2 FANCC FBLN5 FBXO31 FER FOS FOXO1 FOXO3 FOXP1 FXN FYN G6PD GCH1 GPR37
GPR37L1 GPX1 GPX2 GPX3 GPX4 GPX5 GPX6 GPX7 GPX8 GSR HDAC6 HGF HIF1A HM13 HSP90AA1 HSPA1A HSPA1B HTRA2 IL18BP IL18RAP IL6 KAT2B KEAP1 KLF2 KLF4
LCN2 LONP1 LRRK2 MAP1LC3A MAP2K4 MAP3K5 MAPK13 MAPK7 MAPK8 MAPK9 MAPKAP1 MAPT MB MDM2 MET MGAT3 MGST1 MIR103A1 MIR107 MIR132 MIR133A1 MIR135A1 MIR17 MIR21 MIR34A
MIR92A1 MIRLET7B MMP3 MSRA MT3 MYB NDOR1 NET1 NFE2L1 NFE2L2 NOS3 NPPA NQO1 NUDT2 OGG1 OSER1 PAM PARK7 PARP1 PAWR PCNA PDCD10 PDGFD PDGFRA PDK2
PENK PEX10 PEX12 PEX13 PEX14 PEX2 PEX5 PINK1 PJVK PKD2 PLA2R1 PLEKHA1 PML PNPLA8 PNPT1 PPARGC1A PPEF2 PPIA PPIF PPP5C PRDX1 PRDX2 PRDX3 PRDX5 PRKAA1
PRKAA2 PRKCD PRKD1 PRKN PRR5L PTPRK PXN PYCR1 PYCR2 PYROXD1 RACK1 RAD52 RBM11 RBX1 RELA RHOB RIPK1 RIPK3 ROMO1 RPS3 SELENOS SESN2 SETX SIN3A SIRPA
SIRT1 SIRT2 SLC11A2 SLC25A14 SLC25A24 SLC4A11 SLC8A1 SNCA SOD1 SOD2 SOD3 SRC SRXN1 STAU1 STAU2 STK24 STK25 STK26 STX2 STX4 SUMO4 TBC1D24 TET1 TMEM161A TNFAIP3
TOP2B TP53 TPM1 TRAP1 TRPA1 TRPM2 TXN UCP1 VKORC1L1 VRK2 WNT16 XBP1 ZC3H12A ZNF580

Exact source: GO:0034599
